Organism: Caenorhabditis elegans
Source: WormBase anatomy annotations

Genes expressed here (7):
- C25D7.10 (TPT domain-containing protein): WBPaper00040986
- dsl-1 (Delta-like protein dsl-1): WBPaper00040986
- egl-18 (Putative transcription factor egl-18): WBPaper00004833
- elt-6 (Transcription factor elt-6): WBPaper00004833
- hcp-3 (Histone H3-like centromeric protein hcp-3): uncertain, WBPaper00005281
- ten-1 (EGF-like domain-containing protein;Teneurin-1;Tox-GHH domain-containing protein): WBPaper00025239
- zip-8 (bZIP transcription factor 8): WBPaper00040986

Structure: ABplpaapaa
embryonic cell
Identifier: WBbt:0005882
Parent terms: is a embryonic cell
